# presynaptic signaling pathway

Organism: Homo sapiens
Source: SynGO expert annotations, shown on human orthologs

Genes annotated directly (1):
- SIPA1L2 (signal induced proliferation associated 1 like 2): (Cultured neurons, Over-expression, Genetic transformation, Confocal, FRET) PMID 31784514

Further genes annotated to more specific terms (1):
- CTBP1 (C-terminal binding protein 1)

Identifier: GO:0098928
Parent terms: under process in the presynapse
Child terms with annotated genes: presynapse to nucleus signaling pathway (1)
